microRNA set: GO0004602 glutathione peroxidase activity
Species: Rattus norvegicus
Database: miEAA, miRWalk GO mature

microRNAs (2):
rno-miR-290 rno-miR-292-5p
